Combined oxidative phosphorylation defect type 39 ORPHA:565624
Homo sapiens, Enrichr library Orphanet Augmented 2021

Set type: genes associated with a disease
Resource: http://www.orphadata.org/

Genes (101):
- ABCE1 (ATP binding cassette subfamily E member 1)
- API5 (apoptosis inhibitor 5)
- ATP5F1B (ATP synthase F1 subunit beta)
- CANX (calnexin)
- CAPRIN1 (cell cycle associated protein 1)
- CCT2 (chaperonin containing TCP1 subunit 2)
- CCT6A (chaperonin containing TCP1 subunit 6A)
- CCT8 (chaperonin containing TCP1 subunit 8)
- CDC23 (cell division cycle 23)
- COPB1 (coat protein complex I subunit beta 1)
- CPSF3 (cleavage and polyadenylation specific factor 3)
- CSE1L (chromosome segregation 1 like)
- DARS2 (aspartyl-tRNA synthetase 2, mitochondrial)
- DCLRE1A (DNA cross-link repair 1A)
- DDX1 (DEAD-box helicase 1)
- DHX15 (DEAH-box helicase 15)
- DHX9 (DExH-box helicase 9)
- DLAT (dihydrolipoamide S-acetyltransferase)
- DLD (dihydrolipoamide dehydrogenase)
- EIF2S1 (eukaryotic translation initiation factor 2 subunit alpha)
- EPRS1 (glutamyl-prolyl-tRNA synthetase 1)
- ETF1 (eukaryotic translation termination factor 1)
- FASTKD2 (FASTK mitochondrial RNA regulator 2)
- FASTKD3 (FASTK mitochondrial RNA regulator 3)
- FBXO28 (F-box protein 28)
- FH (fumarate hydratase)
- GART (phosphoribosylglycinamide formyltransferase, phosphoribosylglycinamide synthetase, phosphoribosylaminoimidazole synthetase)
- GFM1 (G elongation factor mitochondrial 1)
- GFM2 (GTP dependent ribosome recycling factor mitochondrial GFM2)
- GLO1 (glyoxalase I)
- GTF3C3 (general transcription factor IIIC subunit 3)
- HBS1L (HBS1 like translational GTPase)
- HIBADH (3-hydroxyisobutyrate dehydrogenase)
- HSPA9 (heat shock protein family A (Hsp70) member 9)
- HSPD1 (heat shock protein family D (Hsp60) member 1)
- IARS1 (isoleucyl-tRNA synthetase 1)
- IARS2 (isoleucyl-tRNA synthetase 2, mitochondrial)
- IDE (insulin degrading enzyme)
- IMMT (inner membrane mitochondrial protein)
- INTS13 (integrator complex subunit 13)
- INTS14 (integrator complex subunit 14)
- IPO11 (importin 11)
- IPO7 (importin 7)
- LARP4 (La ribonucleoprotein 4)
- LARS1 (leucyl-tRNA synthetase 1)
- LRPPRC (leucine rich pentatricopeptide repeat containing)
- LRRC40 (leucine rich repeat containing 40)
- MDH1 (malate dehydrogenase 1)
- METAP1 (methionyl aminopeptidase 1)
- MMADHC (metabolism of cobalamin associated D)
- MORF4L2 (mortality factor 4 like 2)
- MRPL19 (mitochondrial ribosomal protein L19)
- MRPL39 (mitochondrial ribosomal protein L39)
- MRPS35 (mitochondrial ribosomal protein S35)
- MTFR1 (mitochondrial fission regulator 1)
- MTIF2 (mitochondrial translational initiation factor 2)
- MTREX (Mtr4 exosome RNA helicase)
- MTX2 (metaxin 2)
- NARS1 (asparaginyl-tRNA synthetase 1)
- NARS2 (asparaginyl-tRNA synthetase 2, mitochondrial)
- NCBP1 (nuclear cap binding protein subunit 1)
- NDC1 (NDC1 transmembrane nucleoporin)
- NIF3L1 (NGG1 interacting factor 3 like 1)
- NUDCD1 (NudC domain containing 1)
- NUP133 (nucleoporin 133)
- NUP205 (nucleoporin 205)
- OLA1 (Obg like ATPase 1)
- ORC3 (origin recognition complex subunit 3)
- ORC5 (origin recognition complex subunit 5)
- PAIP1 (poly(A) binding protein interacting protein 1)
- PDHX (pyruvate dehydrogenase complex component X)
- PEX3 (peroxisomal biogenesis factor 3)
- PIK3R4 (phosphoinositide-3-kinase regulatory subunit 4)
- PLRG1 (pleiotropic regulator 1)
- POLR2B (RNA polymerase II subunit B)
- POLR3B (RNA polymerase III subunit B)
- PPIL1 (peptidylprolyl isomerase like 1)
- PRDX3 (peroxiredoxin 3)
- PRMT3 (protein arginine methyltransferase 3)
- PSMC2 (proteasome 26S subunit, ATPase 2)
- PSMD1 (proteasome 26S subunit, non-ATPase 1)
- PSMD14 (proteasome 26S subunit, non-ATPase 14)
- RARS1 (arginyl-tRNA synthetase 1)
- RINT1 (RAD50 interactor 1)
- RIOK2 (RIO kinase 2)
- RRN3 (RNA polymerase I transcription factor RRN3)
- SELENOI (selenoprotein I)
- SRP54 (signal recognition particle 54)
- SRP9 (signal recognition particle 9)
- SUCLA2 (succinate-CoA ligase ADP-forming subunit beta)
- TBCE (tubulin folding cofactor E)
- TFB2M (transcription factor B2, mitochondrial)
- TIMM23 (translocase of inner mitochondrial membrane 23)
- TOMM70 (translocase of outer mitochondrial membrane 70)
- TRMT61B (tRNA methyltransferase 61B)
- TRUB1 (TruB pseudouridine synthase family member 1)
- USO1 (USO1 vesicle transport factor)
- WDR36 (WD repeat domain 36)
- XPOT (exportin for tRNA)
- XRCC5 (X-ray repair cross complementing 5)
- ZW10 (zw10 kinetochore protein)
